Set: hsa-miR-4747-3p
Species: Homo sapiens
Database: Harmonizome dataset TargetScan Predicted Conserved microRNA Targets
Link: http://www.targetscan.org/cgi-bin/targetscan/vert_70/targetscan.cgi?mirg=hsa-miR-4747-3p
Set type: microRNA
Association: target gene-microRNA associations predicted using conserved miRNA seed sequences
Measurement: association by computational motif search

Genes (24):
- HIF3A (hypoxia inducible factor 3 subunit alpha)
- RARA (retinoic acid receptor alpha)
- CSRNP3 (cysteine and serine rich nuclear protein 3)
- EYA4 (EYA transcriptional coactivator and phosphatase 4)
- ARF3 (ARF GTPase 3)
- PHC3 (polyhomeotic homolog 3)
- SRSF2 (serine and arginine rich splicing factor 2)
- UBE2W (ubiquitin conjugating enzyme E2 W)
- ZNF747 (zinc finger protein 747)
- RAB2A (RAB2A, member RAS oncogene family)
- RGS9BP (regulator of G protein signaling 9 binding protein)
- SLC4A4 (solute carrier family 4 member 4)
- SEMA6C (semaphorin 6C)
- ABI2 (abl interactor 2)
- SMPD3 (sphingomyelin phosphodiesterase 3)
- PCGF5 (polycomb group ring finger 5)
- SLC2A1 (solute carrier family 2 member 1)
- SHOX2 (SHOX homeobox 2)
- ARPC4 (actin related protein 2/3 complex subunit 4)
- CNTFR (ciliary neurotrophic factor receptor)
- RIC8B (RIC8 guanine nucleotide exchange factor B)
- GATAD2B (GATA zinc finger domain containing 2B)
- WASF2 (WASP family member 2)
- CPLX2 (complexin 2)
